Abnormal vertebral morphology
Homo sapiens, DisGeNET, all sources

UMLS: C1834129
Class: Finding

Score 0.1 to 0.3 (28):
ACVR1, CTSK, FANCB, FOXF1, IDUA, CTSA, SALL1, TBXT, TBX5, KDM6A, ZIC3, KMT2D, NOG, RECQL4, EBP, KDM1A, HIBCH, DACT1, MBTPS2, AHI1, MKS1, IARS2, INPP5E, COLEC11, PPP1R15B,
NEK9, CEP41, CEP120
